# Macrotia

Organism: Homo sapiens
Source: Human Phenotype Ontology gene annotations

Median longitudinal ear length greater than two standard deviations above the mean and median ear width greater than two standard deviations above the mean (objective); or, apparent increase in length and width of the pinna (subjective).

Genes with this phenotype in their diseases (280):
- ADAMTSL1: Microcephaly-facial dysmorphism-ocular anomalies-multiple congenital anomalies syndrome (ORPHA:521445, frequent)
- ADAT3: Intellectual disability-strabismus syndrome (ORPHA:363528, occasional)
- AEBP1: Classical-like Ehlers-Danlos syndrome type 2 (ORPHA:536532, occasional); Ehlers-Danlos syndrome, classic-like, 2 (OMIM:618000, 2/3)
- AGO1: neurodevelopmental disorder with language delay and behavioral abnormalities, with or without seizures (OMIM:620292, 1/1)
- AGPAT2: congenital generalized lipodystrophy type 1 (OMIM:608594)
- AHSG: Alopecia-intellectual disability syndrome (ORPHA:2850, occasional)
- AIP: Acromegaly (ORPHA:963, very frequent)
- AKT1: Proteus syndrome (ORPHA:744, frequent)
- ALDH18A1: ALDH18A1-related de Barsy syndrome (OMIM:219150)
- ALG3: ALG3-congenital disorder of glycosylation (OMIM:601110)
- ALKBH8: intellectual developmental disorder, autosomal recessive 71 (OMIM:618504, 2/7)
- AMOTL1: craniofaciocardiohepatic syndrome (OMIM:621192, 7/13)
- ANKRD11: KBG syndrome (OMIM:148050, 2/7); KBG syndrome (ORPHA:2332, frequent)
- AP1S2: Fried syndrome (ORPHA:85335, frequent)
- AP3D1: Hermansky-Pudlak syndrome 10 (OMIM:617050, 1/1)
- ARL6: Bardet-Biedl syndrome (ORPHA:110, occasional)
- ASNS: congenital microcephaly - severe encephalopathy - progressive cerebral atrophy syndrome (OMIM:615574)
- ATP6V1A: autosomal recessive cutis laxa type 2D (OMIM:617403, 1/1)
- BAZ1B: Williams syndrome (ORPHA:904, very frequent)
- BBIP1: Bardet-Biedl syndrome (ORPHA:110, occasional)
- BBS1: Bardet-Biedl syndrome (ORPHA:110, occasional)
- BBS10: Bardet-Biedl syndrome (ORPHA:110, occasional)
- BBS12: Bardet-Biedl syndrome (ORPHA:110, occasional)
- BBS2: Bardet-Biedl syndrome (ORPHA:110, occasional)
- BBS4: Bardet-Biedl syndrome (ORPHA:110, occasional)
- BBS5 (Bardet-Biedl syndrome 5): Bardet-Biedl syndrome (ORPHA:110, occasional)
- BBS7 (Bardet-Biedl syndrome 7): Bardet-Biedl syndrome (ORPHA:110, occasional)
- BBS9: Bardet-Biedl syndrome (ORPHA:110, occasional)
- BMP4 (bone morphogenetic protein 4): microphthalmia with brain and digit anomalies (OMIM:607932)
- BORCS8: neurodegeneration, infantile-onset, with optic atrophy and brain abnormalities (OMIM:620987, 2/5)
- BRAF: Cardiofaciocutaneous syndrome (ORPHA:1340, frequent)
- BRD4 (bromodomain containing 4): Cornelia de Lange syndrome 6 (OMIM:620568, 4/9); Cornelia de Lange syndrome (ORPHA:199, occasional)
- BRWD3 (bromodomain and WD repeat domain containing 3): intellectual developmental disorder, X-linked 93 (OMIM:300659, 8/10)
- BSCL2: congenital generalized lipodystrophy type 2 (OMIM:269700)
- BUD23: Williams syndrome (ORPHA:904, very frequent)
- CA2: Osteopetrosis with renal tubular acidosis (ORPHA:2785, occasional)
- CACNA2D1: developmental and epileptic encephalopathy 110 (OMIM:620149, 2/2)
- CASK: X-linked intellectual disability, Najm type (ORPHA:163937, frequent); syndromic X-linked intellectual disability Najm type (OMIM:300749, 3/5)
- CBL: CBL-related disorder (OMIM:613563)
- CENPE: microcephaly 13, primary, autosomal recessive (OMIM:616051, 1/2)
- CEP120: short-rib thoracic dysplasia 13 with or without polydactyly (OMIM:616300)
- CEP19: Bardet-Biedl syndrome (ORPHA:110, occasional)
- CEP290: Bardet-Biedl syndrome (ORPHA:110, occasional)
- CFAP418 (cilia and flagella associated protein 418): Bardet-Biedl syndrome (ORPHA:110, occasional)
- CHD8: intellectual developmental disorder with autism and macrocephaly (OMIM:615032, 5/14)
- CHRNA1: myasthenic syndrome, congenital, 1B, fast-channel (OMIM:608930)
- CHRNA7: 15q13.3 microdeletion syndrome (ORPHA:199318, occasional)
- CHST14: Musculocontractural Ehlers-Danlos syndrome (ORPHA:2953, very frequent)
- CIT: microcephaly 17, primary, autosomal recessive (OMIM:617090, 7/7)
- CLCN3 (Cl-/H+ antiporter 3): neurodevelopmental disorder with hypotonia and brain abnormalities (OMIM:619512, 1/9)
- CLIC2: X-linked intellectual disability-cardiomegaly-congestive heart failure syndrome (ORPHA:324410, frequent)
- CLIP2: Williams syndrome (ORPHA:904, very frequent)
- CNTNAP2: cortical dysplasia-focal epilepsy syndrome (OMIM:610042, 1/43)
- COG3: congenital disorder of glycosylation, type IIbb (OMIM:620546, 1/4)
- CPE: BDV syndrome (OMIM:619326, 2/3)
- CRNKL1: progressive microcephaly with simplified gyral pattern and cerebellar hypoplasia (OMIM:621436, 3/3)
- CTCF: CTCF-related neurodevelopmental disorder (OMIM:615502, 2/46)
- CTU2 (cytosolic thiouridylase subunit 2): microcephaly, facial dysmorphism, renal agenesis, and ambiguous genitalia syndrome (OMIM:618142, 1/3)
- CWC27: metaphyseal chondrodysplasia-retinitis pigmentosa syndrome (OMIM:250410, 8/10); Brachydactyly-short stature-retinitis pigmentosa syndrome (ORPHA:166035, occasional)
- DDB1: White-Kernohan syndrome (OMIM:619426, 5/8)
- DENND5A: developmental and epileptic encephalopathy, 49 (OMIM:617281, 3/3)
- DHX30: neurodevelopmental disorder with severe motor impairment and absent language (OMIM:617804, 1/12)
- DNAJC30: Williams syndrome (ORPHA:904, very frequent)
- DPF2: Coffin-Siris syndrome 7 (OMIM:618027, 3/8)
- DPYSL5: Ritscher-Schinzel syndrome 4 (OMIM:619435, 1/6)
- DSE (dermatan sulfate epimerase): Musculocontractural Ehlers-Danlos syndrome (ORPHA:2953, very frequent)
- DYRK1A: DYRK1A-related intellectual disability syndrome (OMIM:614104, 11/16)
- EED: Cohen-Gibson syndrome (OMIM:617561, 1/1)
- EEFSEC: neurodevelopmental disorder with progressive spasticity and brain abnormalities (OMIM:621102, 1/1)
- EFEMP1: cutis laxa, autosomal recessive, type 1d (OMIM:620780, 2/2)
- EIF2S3: MEHMO syndrome (OMIM:300148)
- EIF4H: Williams syndrome (ORPHA:904, very frequent)
- ELFN1: Dursun-Ozgul neurodevelopmental syndrome (OMIM:621344, 3/3)
- ELN: Williams syndrome (ORPHA:904, very frequent)
- EMILIN1: arterial tortuosity-bone fragility syndrome (OMIM:620908, 1/6)
- ERCC1: Cockayne syndrome type 2 (ORPHA:90322, occasional)
- ERCC2: trichothiodystrophy 1, photosensitive (OMIM:601675)
- ERCC4: Cockayne syndrome type 1 (ORPHA:90321, occasional)
- ERCC6: Cockayne syndrome type 3 (ORPHA:90324, occasional); Cockayne syndrome type 1 (ORPHA:90321, occasional); Cockayne syndrome type 2 (ORPHA:90322, occasional)
- ERCC8 (ERCC excision repair 8, CSA ubiquitin ligase complex subunit): Cockayne syndrome type 3 (ORPHA:90324, occasional); Cockayne syndrome type 1 (ORPHA:90321, occasional); Cockayne syndrome type 2 (ORPHA:90322, occasional)
- ERI1: spondyloepimetaphyseal dysplasia, Guo-Campeau type (OMIM:620663, 1/1)
- EZH2: Weaver syndrome (OMIM:277590, 3/3); Weaver syndrome (ORPHA:3447, very frequent)
- FAR1 (fatty acyl-CoA reductase 1): fatty acyl-CoA reductase 1 deficiency (OMIM:616154, 1/3); Fatty acyl-CoA reductase 1 deficiency (ORPHA:438178, occasional)
- FBXO11: intellectual developmental disorder with dysmorphic facies and behavioral abnormalities (OMIM:618089, 2/20)
- FDFT1: squalene synthase deficiency (OMIM:618156, 2/3)
- FGFR2: Cutis gyrata-acanthosis nigricans-craniosynostosis syndrome (ORPHA:1555, very frequent)
- FIBP: tall stature-intellectual disability-renal anomalies syndrome (OMIM:617107); Tall stature-intellectual disability-renal anomalies syndrome (ORPHA:500095, occasional)
- FKBP6: Williams syndrome (ORPHA:904, very frequent)
- FLNA: Melnick-Needles syndrome (OMIM:309350)
- FMR1: Fragile X syndrome (ORPHA:908, frequent); fragile X syndrome (OMIM:300624, 6/13)
- FTSJ1: intellectual developmental disorder, X-linked 9 (OMIM:309549, 3/4)
- GLB1 (galactosidase beta 1): GM1 gangliosidosis type 1 (ORPHA:79255, occasional)
- GLI2: holoprosencephaly 9 (OMIM:610829, 11/14)
- GNB2: neurodevelopmental disorder with hypotonia and dysmorphic facies (OMIM:619503, 2/12)
- GON7: Galloway-Mowat syndrome (ORPHA:2065, frequent)
- GPR101: Acromegaly (ORPHA:963, very frequent)
- GRIA3: X-linked intellectual disability due to GRIA3 mutations (ORPHA:364028, occasional)
- GRIA4: neurodevelopmental disorder with or without seizures and gait abnormalities (OMIM:617864, 3/5)
- GTF2I: Williams syndrome (ORPHA:904, very frequent)
- GTF2IRD1: Williams syndrome (ORPHA:904, very frequent)
- GTF2IRD2: Williams syndrome (ORPHA:904, very frequent)
- HDAC4: neurodevelopmental disorder with central hypotonia and dysmorphic facies (OMIM:619797, 3/5)
- HDAC8: Cornelia de Lange syndrome (ORPHA:199, occasional)
- HECTD4: neurodevelopmental disorder with seizures, spasticity, and complete or partial agenesis of the corpus callosum (OMIM:620250, 2/7)
- HECW2: neurodevelopmental disorder with hypotonia, seizures, and absent language (OMIM:617268)
- HERC1: macrocephaly, dysmorphic facies, and psychomotor retardation (OMIM:617011, 2/2); Megalencephaly-severe kyphoscoliosis-overgrowth syndrome (ORPHA:457359, frequent)
- HHAT: Chondrodysplasia-difference of sex development syndrome (ORPHA:1422, very frequent)
- IARS2: Leigh syndrome (ORPHA:506, very rare)
- IDH1: Metaphyseal chondromatosis with D-2-hydroxyglutaric aciduria (ORPHA:99646, occasional)
- IFT172: Bardet-Biedl syndrome (ORPHA:110, occasional)
- IFT27: Bardet-Biedl syndrome (ORPHA:110, occasional)
- IFT74: Bardet-Biedl syndrome (ORPHA:110, occasional)
- IKZF2: ICHAD syndrome (OMIM:621234, 1/1)
- INSR: Donohue syndrome (OMIM:246200); Rabson-Mendenhall syndrome (ORPHA:769, occasional)
- IPO8: VISS syndrome (OMIM:619472, 1/9)
- IQSEC2: Severe intellectual disability-progressive postnatal microcephaly-midline stereotypic hand movements syndrome (ORPHA:397933, occasional)
- ITGA3: epidermolysis bullosa, junctional 7, with interstitial lung disease and nephrotic syndrome (OMIM:614748)
- ITGB6: Alopecia-intellectual disability syndrome (ORPHA:2850, occasional)
- JAG1: Alagille syndrome due to a JAG1 point mutation (OMIM:118450)
- KANSL1: Koolen-de Vries syndrome (OMIM:610443, 13/22)
- KATNB1: lissencephaly 6 with microcephaly (OMIM:616212, 2/5)
- KCNH1: Temple-Baraitser syndrome (ORPHA:420561, frequent)
- KCNJ1: Bartter disease type 2 (OMIM:241200)
- KDM4B: intellectual developmental disorder, autosomal dominant 65 (OMIM:619320, 2/9)
- KDM5C: intellectual developmental disorder, X-linked, syndromic, Claes-Jensen type (OMIM:300534, 2/2)
- KDM6A (lysine demethylase 6A): Kabuki syndrome (ORPHA:2322, very frequent); Kabuki syndrome 2 (OMIM:300867, 10/11); Kabuki syndrome 1 (OMIM:147920, 24/30)
- KDM6B: neurodevelopmental disorder with coarse facies and mild distal skeletal abnormalities (OMIM:618505, 1/1)
- KIFBP: Goldberg-Shprintzen megacolon syndrome (ORPHA:66629, occasional)
- KLHL20: neurodevelopmental disorder with early-onset seizures, facial dysmorphism, and behavioral abnormalities (OMIM:621390, 5/13)
- KMT2D: Kabuki syndrome (ORPHA:2322, very frequent); Kabuki syndrome 1 (OMIM:147920, 24/30)
- KRAS: Cardiofaciocutaneous syndrome (ORPHA:1340, frequent)
- LAGE3: Galloway-Mowat syndrome (ORPHA:2065, frequent)
- LGI1: developmental and epileptic encephalopathy 121 (OMIM:621475, 1/6)
- LIMK1: Williams syndrome (ORPHA:904, very frequent)
- LMBRD2: developmental delay with variable neurologic and brain abnormalities (OMIM:619694, 2/10)
- LRRC7: autosomal dominant intellectual developmental disorder 77 (OMIM:621415, 1/16)
- LSS: Alopecia-intellectual disability syndrome (ORPHA:2850, occasional)
- LZTFL1: Bardet-Biedl syndrome (ORPHA:110, occasional)
- MAN1B1: MAN1B1-CDG (ORPHA:397941, frequent); Rafiq syndrome (OMIM:614202, 7/7)
- MAN2B1: alpha-mannosidosis (OMIM:248500)
- MAP2K1: Cardiofaciocutaneous syndrome (ORPHA:1340, frequent)
- MAP2K2: Cardiofaciocutaneous syndrome (ORPHA:1340, frequent)
- MARK2: autosomal dominant intellectual developmental disorder 76 (OMIM:621285, 3/13)
- MAU2: Cornelia de Lange syndrome (ORPHA:199, occasional)
- MBTPS1: spondyloepiphyseal dysplasia, kondo-fu type (OMIM:618392, 1/1)
- MBTPS2: Ichthyosis follicularis-alopecia-photophobia syndrome (ORPHA:2273, occasional)
- MDGA2: developmental and epileptic encephalopathy 122 (OMIM:621608, 6/8)
- MECP2: X-linked intellectual disability-psychosis-macroorchidism syndrome (OMIM:300055, 3/20); intellectual developmental disorder, X-linked, syndromic, Lubs type (OMIM:300260, 2/7)
- MED13L (mediator complex subunit 13L): Developmental delay-facial dysmorphism syndrome due to MED13L deficiency (ORPHA:369891, occasional); cardiac anomalies - developmental delay - facial dysmorphism syndrome (OMIM:616789)
- MED16: Guillouet-Gordon syndrome (OMIM:621220, 1/20)
- METTL27: Williams syndrome (ORPHA:904, very frequent)
- MGAT2: MGAT2-congenital disorder of glycosylation (OMIM:212066, 3/3)
- MGP: Keutel syndrome (OMIM:245150)
- MID2: intellectual developmental disorder, X-linked 101 (OMIM:300928, 2/6)
- MKKS: Bardet-Biedl syndrome (ORPHA:110, occasional)
- MKS1: Bardet-Biedl syndrome (ORPHA:110, occasional)
- MMACHC: methylmalonic aciduria and homocystinuria type cblC (OMIM:277400)
- MPLKIP: trichothiodystrophy 4, nonphotosensitive (OMIM:234050)
- NAA10 (N-alpha-acetyltransferase 10, NatA catalytic subunit): Ogden syndrome (ORPHA:276432, occasional); Ogden syndrome (OMIM:300855, 5/8)
- NALCN (sodium leak channel, non-selective): Congenital limbs-face contractures-hypotonia-developmental delay syndrome (ORPHA:562528, very rare); hypotonia, infantile, with psychomotor retardation and characteristic facies 1 (OMIM:615419, 2/2)
- NBN: Nijmegen breakage syndrome (OMIM:251260, 13/13); Nijmegen breakage syndrome (ORPHA:647, very frequent)
- NCF1: Williams syndrome (ORPHA:904, very frequent)
- NDE1: NDE1-related microhydranencephaly (OMIM:605013)
- NDP: Norrie disease (ORPHA:649, very frequent)
- NECTIN1: Cleft lip/palate-ectodermal dysplasia syndrome (ORPHA:3253, very frequent)
- NEXMIF: X-linked intellectual disability, Cantagrel type (OMIM:300912, 2/2)
- NHS: Nance-Horan syndrome (OMIM:302350)
- NIPBL: Cornelia de Lange syndrome (ORPHA:199, occasional)
- NPHP1: Bardet-Biedl syndrome (ORPHA:110, occasional)
- NSD1: Sotos syndrome (OMIM:117550, 2/2); Weaver syndrome (ORPHA:3447, very frequent)
- NUP107: Galloway-Mowat syndrome (ORPHA:2065, frequent)
- NUP133: Galloway-Mowat syndrome (ORPHA:2065, frequent)
- ODC1: Global developmental delay-alopecia-macrocephaly-facial dysmorphism-structural brain anomalies syndrome (ORPHA:544488, frequent)
- OPHN1: intellectual developmental disorder, X-linked, syndromic, Billuart type (OMIM:300486)
- OSGEP: Galloway-Mowat syndrome (ORPHA:2065, frequent)
- OTUD6B: intellectual developmental disorder with dysmorphic facies, seizures, and distal limb anomalies (OMIM:617452, 7/12); Early-onset seizures-distal limb anomalies-facial dysmorphism-global developmental delay syndrome (ORPHA:505237, frequent)
- OTUD7A: neurodevelopmental disorder with hypotonia and seizures (OMIM:620790, 1/2)
- PACS1: Schuurs-Hoeijmakers syndrome (OMIM:615009); Schuurs-Hoeijmakers syndrome (ORPHA:329224, occasional)
- PAK3: intellectual developmental disorder, X-linked 30 (OMIM:300558, 13/26)
- PCLO: pontocerebellar hypoplasia type 3 (OMIM:608027)
- PGAP1: intellectual disability, autosomal recessive 42 (OMIM:615802, 3/3)
- PHF6: Borjeson-Forssman-Lehmann syndrome (OMIM:301900)
- PHGDH: Neu-Laxova syndrome 1 (OMIM:256520)
- PHIP: PHIP-related behavioral problems-intellectual disability-obesity-dysmorphic features syndrome (ORPHA:589905, very frequent); PHIP-related behavioral problems-intellectual disability-obesity-dysmorphic features syndrome (OMIM:617991)
- PIEZO2: Arthrogryposis-oculomotor limitation-electroretinal anomalies syndrome (ORPHA:1154, frequent)
- PIK3R1: SHORT syndrome (OMIM:269880, 9/9)
- PLCH1: holoprosencephaly 14 (OMIM:619895, 1/4)
- PMM2: PMM2-congenital disorder of glycosylation (OMIM:212065); PMM2-CDG (ORPHA:79318, occasional)
- POLR1A: acrofacial dysostosis Cincinnati type (OMIM:616462, 1/3)
- PPP1CB: Noonan syndrome-like disorder with loose anagen hair (ORPHA:2701, frequent)
- PPP1R15B: microcephaly, short stature, and impaired glucose metabolism 2 (OMIM:616817, occasional); Primary microcephaly-mild intellectual disability-young-onset diabetes syndrome (ORPHA:391408, occasional)
- PQBP1: X-linked intellectual disability, Sutherland-Haan type (ORPHA:93950, occasional); X-linked intellectual disability, Porteous type (ORPHA:93945, frequent); Renpenning syndrome (OMIM:309500, 4/30)
- PRDX1: methylmalonic aciduria and homocystinuria type cblC (OMIM:277400)
- PRUNE1: neurodevelopmental disorder with microcephaly, hypotonia, and variable brain anomalies (OMIM:617481)
- PSMB8 (proteasome 20S subunit beta 8): proteasome-associated autoinflammatory syndrome 1 (OMIM:256040)
- PTCH1: holoprosencephaly 7 (OMIM:610828, 3/4)
- PTDSS1: Lenz-Majewski hyperostotic dwarfism (OMIM:151050, 15/15); Lenz-Majewski hyperostotic dysplasia (ORPHA:2658, very frequent)
- PTEN: Bannayan-Riley-Ruvalcaba syndrome (ORPHA:109, occasional)
- PTPMT1: neurodevelopmental disorder with ataxia and brain abnormalities (OMIM:621199, 5/6)
- PYCR2: PYCR2-related microcephaly-progressive leukoencephalopathy (ORPHA:481152, occasional)
- QRICH1: Ververi-Brady syndrome 1 (OMIM:617982, 2/2)
- RAB18 (RAB18, member RAS oncogene family): Warburg micro syndrome 3 (OMIM:614222); Micro syndrome (ORPHA:2510, frequent)
- RAB3GAP1: Martsolf Syndrome 2 (OMIM:619420, 1/1); Warburg micro syndrome 1 (OMIM:600118); Micro syndrome (ORPHA:2510, frequent)
- RAB3GAP2: Warburg micro syndrome 2 (OMIM:614225, 1/1); Micro syndrome (ORPHA:2510, frequent)
- RAD21: Cornelia de Lange syndrome (ORPHA:199, occasional)
- RBMX: intellectual developmental disorder, X-linked, syndromic, Shashi type (OMIM:300238, 7/7); Severe X-linked intellectual disability, Gustavson type (ORPHA:3078, occasional); X-linked intellectual disability, Shashi type (ORPHA:85286, very frequent)
- RDH11: Retinitis pigmentosa-juvenile cataract-short stature-intellectual disability syndrome (ORPHA:436245, occasional)
- RFC2: Williams syndrome (ORPHA:904, very frequent)
- RHOBTB2: developmental and epileptic encephalopathy, 64 (OMIM:618004, 2/10)
- RMRP: Cartilage-hair hypoplasia (ORPHA:175, occasional)
- RNU2-2: developmental and epileptic encephalopathy 119 (OMIM:621304, 2/2)
- RNU4-2: neurodevelopmental disorder with hypotonia, brain anomalies, distinctive facies, and absent language (OMIM:620851, 3/49)
- RPL10: X-linked intellectual disability-cerebellar hypoplasia-spondylo-epiphyseal dysplasia syndrome (ORPHA:459070, frequent)
- SALL1: Townes-Brocks syndrome 1 (OMIM:107480)
- SCAPER (S-phase cyclin A associated protein in the ER): Bardet-Biedl syndrome (ORPHA:110, occasional)
- SCLT1: Bardet-Biedl syndrome (ORPHA:110, occasional)
- SDCCAG8 (SHH signaling and ciliogenesis regulator SDCCAG8): Bardet-Biedl syndrome (ORPHA:110, occasional)
- SEL1L: neurodevelopmental disorder with hypotonia, poor growth, dysmorphic facies, and agammaglobulinemia (OMIM:621068, 3/4)
- SET: intellectual developmental disorder, autosomal dominant 58 (OMIM:618106)
- SHANK3: Phelan-McDermid syndrome (OMIM:606232, 9/13)
- SHOC2: Noonan syndrome-like disorder with loose anagen hair (ORPHA:2701, frequent)
- SIN3A (SIN3 transcription regulator family member A): chromosome 15q24 deletion syndrome (OMIM:613406, 2/12)
- SLC12A6 (solute carrier family 12 member 6): agenesis of the corpus callosum with peripheral neuropathy (OMIM:218000)
- SLC16A2: Allan-Herndon-Dudley syndrome (OMIM:300523)
- SLC2A1: Hereditary cryohydrocytosis with reduced stomatin (ORPHA:168577, occasional)
- SLC2A10: Arterial tortuosity syndrome (ORPHA:3342, frequent); arterial tortuosity syndrome (OMIM:208050, 7/15)
- SLC4A10: neurodevelopmental disorder with hypotonia and characteristic brain abnormalities (OMIM:620746, 2/16)
- SLC6A17: Progressive essential tremor-speech impairment-facial dysmorphism-intellectual disability-abnormal behavior syndrome (ORPHA:457212, frequent); intellectual developmental disorder, autosomal recessive 48 (OMIM:616269, 5/5)
- SLC9A6: Christianson syndrome (OMIM:300243); Christianson syndrome (ORPHA:85278, very frequent)
- SMARCA2: intellectual disability-sparse hair-brachydactyly syndrome (OMIM:601358, 1/3)
- SMC1A: Cornelia de Lange syndrome (ORPHA:199, occasional)
- SMC3: Cornelia de Lange syndrome (ORPHA:199, occasional)
- SMG8: Alzahrani-Kuwahara syndrome (OMIM:619268, 2/9)
- SNAP29: CEDNIK syndrome (ORPHA:66631, occasional)
- SOX6: Tolchin-Le Caignec syndrome (OMIM:618971, 1/19)
- SSR4: SSR4-CDG (ORPHA:370927, very frequent); SSR4-congenital disorder of glycosylation (OMIM:300934)
- STEEP1: intellectual developmental disorder, X-linked 107 (OMIM:301013, 3/6)
- STX1A: Williams syndrome (ORPHA:904, very frequent)
- SUOX: isolated sulfite oxidase deficiency (OMIM:272300, 1/1)
- SUZ12 (SUZ12 polycomb repressive complex 2 subunit): Weaver syndrome (ORPHA:3447, very frequent)
- SYNE1: Autosomal recessive myogenic arthrogryposis multiplex congenita (ORPHA:319332, occasional)
- SYNGAP1: SYNGAP1-related developmental and epileptic encephalopathy (ORPHA:544254, occasional)
- TAF1: intellectual developmental disorder, X-linked, syndromic 33 (OMIM:300966)
- TAF4: intellectual developmental disorder, autosomal dominant 73 (OMIM:620450, 2/2)
- TAFAZZIN: Barth syndrome (OMIM:302060, 1/1)
- TBC1D20: Micro syndrome (ORPHA:2510, frequent)
- TBC1D23: pontocerebellar hypoplasia, type 11 (OMIM:617695, 7/7)
- TBCD (tubulin folding cofactor D): Early-onset progressive diffuse brain atrophy-microcephaly-muscle weakness-optic atrophy syndrome (ORPHA:496641, very rare)
- TBL1XR1 (TBL1X/Y related 1): Pierpont syndrome (ORPHA:487825, occasional)
- TBL2: Williams syndrome (ORPHA:904, very frequent)
- TBX22: Abruzzo-Erickson syndrome (ORPHA:921, very frequent); Abruzzo-Erickson syndrome (OMIM:302905)
- TENM3: microphthalmia, isolated, with coloboma 9 (OMIM:615145)
- THOC2: X-linked intellectual disability-short stature-overweight syndrome (ORPHA:457240, occasional)
- TMEM270: Williams syndrome (ORPHA:904, very frequent)
- TOE1: pontocerebellar hypoplasia type 7 (OMIM:614969, 2/11); Pontocerebellar hypoplasia type 7 (ORPHA:284339, frequent)
- TOP2B: B-cell immunodeficiency, distal limb anomalies, and urogenital malformations (OMIM:609296, 1/1)
- TOR1A: arthrogryposis multiplex congenita 5 (OMIM:618947, 1/1)
- TP53RK: Galloway-Mowat syndrome (ORPHA:2065, frequent)
- TPRKB: Galloway-Mowat syndrome (ORPHA:2065, frequent)
- TRIM32: Bardet-Biedl syndrome (ORPHA:110, occasional)
- TRIO: intellectual developmental disorder, autosomal dominant 44, with microcephaly (OMIM:617061, 1/4)
- TRMT10A: Primary microcephaly-mild intellectual disability-young-onset diabetes syndrome (ORPHA:391408, occasional)
- TRPS1: trichorhinophalangeal syndrome type I (OMIM:190350); Trichorhinophalangeal syndrome type 1 (ORPHA:77258, very frequent)
- TTC8: Bardet-Biedl syndrome (ORPHA:110, occasional)
- TTI2: intellectual developmental disorder, autosomal recessive 39 (OMIM:615541); Severe intellectual disability-short stature-behavioral abnormalities-facial dysmorphism syndrome (ORPHA:391307, occasional)
- UBE2A (ubiquitin conjugating enzyme E2 A): X-linked intellectual disability, Nascimento type (ORPHA:163956, occasional)
- VPS37D: Williams syndrome (ORPHA:904, very frequent)
- WDPCP: Bardet-Biedl syndrome (ORPHA:110, occasional)
- WDR4: Galloway-Mowat syndrome (ORPHA:2065, frequent)
- WDR73: Galloway-Mowat syndrome 1 (OMIM:251300); Galloway-Mowat syndrome (ORPHA:2065, frequent)
- WSB2: Luo-Agrawal neurodevelopmental syndrome (OMIM:621552, 3/5)
- YME1L1: optic atrophy 11 (OMIM:617302, 2/4)
- YRDC: Galloway-Mowat syndrome (ORPHA:2065, frequent)
- ZBTB20: Primrose syndrome (OMIM:259050, 12/14); Intellectual disability-cataracts-calcified pinnae-myopathy syndrome (ORPHA:3042, very frequent)
- ZIC2: holoprosencephaly 5 (OMIM:609637, 12/30)
- ZNF526: Dentici-Novelli neurodevelopmental syndrome (OMIM:619877, 4/5)
- ZNF668: neurodevelopmental disorder with poor growth, large ears, and dysmorphic facies (OMIM:620194, 3/3)
- ZNF699: DEGCAGS syndrome (OMIM:619488, 2/13)
- ZNF711: intellectual developmental disorder, X-linked 97 (OMIM:300803, 4/11)
- ZNHIT3: PEHO syndrome (ORPHA:2836, very frequent)

Genes in whose patients this phenotype was looked for and not seen (1):
- ZFX (zinc finger protein X-linked): intellectual developmental disorder, X-linked, syndromic 37 (OMIM:301118, 0/18)

Further genes annotated to more specific terms (11):
ALG9, NARS1, PIGN, COLEC11, TRAPPC9, MASP1, KCNN3, COLEC10, ATP6V1B2, TAPT1, TNPO2

Identifier: HP:0000400
Synonyms: Large ears; Large pinnae
Parent terms: is a Abnormal pinna morphology
Child terms with annotated genes: Large fleshy ears (13)
